# Anoxia

Organism: Homo sapiens
Source: DisGeNET, all sources
Class: Pathologic Function

Score 0.3 or more (33):
CA9, NOS3, ADK, EGR1, ACADVL, ACTB, AHCY, ALDOB, APOA1, ATF4, ATP5F1B, BDNF, CPA2, CS, CTRB1, SARDH, ESD, GAPDH, GNAS, MPO, NME1, NOS1, NPPA, PCK2, PDYN,
PLAT, POMC, RPS2, RPS14, SOD2, TFPI, TKT, ALDH1L1

Score 0.1 to 0.3 (2):
HIF1A, VEGFA

Score below 0.1, mostly text-mined (252):
SLC2A1, EPAS1, EPO, PLAUR, SP1, TP53, BAX, NDRG1, ADORA2B, BNIP3, EDN1, PTGS2, VHL, ACO1, AKT1, ARNT, ATM, ATR, CREB1, MAPK14, CTBP1, ERBB2, ESR1, FOS, MTOR,
HMOX1, ICAM1, IGF1, IGFBP3, IL1B, IREB2, JUN, KCNMA1, LCK, LEP, MMP9, MYC, NOS2, NOTCH1, PRDX1, PFKFB4, PGF, MAPK1, MAP2K1, RORA, CCL2, SIAH2, SLC2A3, SRC, STAT1,
TERT, TGFB1, TGFB3, TLR4, XDH, BHLHE40, ERRFI1, KDM3A, ADA, PLIN2, ADM, AFP, AHR, ALOX5AP, ALOX15, ANG, ANGPT1, ANGPT2, BIRC3, BIRC5, APOE, APP, FAS, AR, ASCL2,
ASPH, BAK1, BARD1, CCND1, BCL2, BCL2L1, BNIP3L, BRCA1, CAD, CAPN1, CASP3, CASP9, RUNX2, ENTPD1, CFTR, CHRM1, CHRM2, CIRBP, PLK3, KLF6, CSF1, CSNK2A1, CCN2, CX3CR1, CYP2J2,
CYP19A1, DUSP1, EDN2, EDNRB, EFNA3, ENG, EPOR, ESRRA, ESRRB, ESRRG, F7, FASN, FLT1, GDF10, GJB1, GLG1, HDAC1, HDAC2, HGF, HGFAC, HLA-G, HMGA1, HSD11B2, HSPA1B, HSPA5,
TNC, IFNG, IGFBP1, IGFBP7, CCN1, IL6, CXCL8, IL10, ILK, INHBA, ITGAM, ITGB1, ITGB3, JAK1, JAK2, KCNA5, KCNH2, KCNK2, KCNMB1, KCNN2, KDR, SMAD3, KITLG, MIF, MMP1,
MT2A, MT-ND5, MUC1, NBN, NFKB1, P2RX3, P4HA1, PDE3A, PDGFB, SERPINF1, PFKFB3, SERPINB5, PMAIP1, PPP1CC, PPP1R8, PPP1R10, PRKAA1, PRKAA2, PRKACA, PRKCD, MAPK3, MAP2K2, PSEN1, RBM3, SCD,
SCN5A, CX3CL1, CXCL12, SGK1, SLC4A1, SLC15A1, SOAT1, SOD3, SOX9, SREBF1, STAT3, STAT5B, STC1, AURKA, SYK, TEK, TERC, TGFB2, TGFBR1, TGFBR2, THBS1, TLR2, TNF, TNFAIP3, HSP90B1,
PHLDA2, TWIST1, TXN, SUMO1, UCP2, USF1, USF2, VCAM1, VRK2, CXCR4, SMC1A, NAA10, PLA2G6, TNFSF10, TNFRSF10B, CFLAR, KAT2B, SPHK1, SLC16A4, EIF2AK3, CALCRL, TLR6, SPTLC1, TXNIP, SPINT2,
CNMD, PARK7, P2RX2, KDM4B, KDM4C, NOX1, FOXP1, ERO1A, ERVW-1, NOX4, KCNK9, ANGPT4, ADA2, DDIT4, EGLN1, P4HTM, MNS1, KCNK13, TRIB3, PDIA2, BHLHE41, SPHKAP, TXNDC5, EGLN3, CYGB,
DCD, MIR21

UMLS: C0003130
